# LINC01588

Organism: Homo sapiens
Source: Enrichr library lncHUB lncRNA Co-Expression
Set type: genes whose expression correlates most with the named gene across public RNA-seq samples
Resource: https://amp.pharm.mssm.edu/lnchub/

Genes (100):
ABCD1, ALG6, APEX2, APOBEC3D, ARF6, ATOX1, BATF, C1orf56, C1orf74, CCDC134, CDKN3, CENPI, COQ2, CYB561A3, CYP11A1, DAPP1, DCLRE1C, DEF6, DENND2D, DPP9, DUS2, EBP, ESR2, FBXO48, FCMR,
FDX1, FDXR, FIRRM, FUT7, GJA9, GLRX2, GPR18, GRK6, GRPEL1, HEATR3, HEATR4, HERC4, HSD17B7, HSFX3, HSFX4, ICAM3, IL16, ISG20, LACTB, LINS1, LRR1, LY9, MCTS1, MCTS2, MED6,
MEMO1, MOCOS, MYD88, NOTCH2NLA, NSDHL, PARP15, PMM2, POLE2, PPCDC, PPIAL4D, PPIAL4E, PSMA3, PSME2, PUS10, RAB8A, RABIF, RAD51B, RBM15, RIOX1, RPP40, RUMY1, RUMY2, RUNX3, SIAH2, SLA2,
SLC61A1, SLX1A, SLX1B, SP110, SP140, SP140L, STARD5, STYX, SWSAP1, TLR6, TMEM138, TPM3, TRAF3IP3, TSLIG1, USP15, UTP15, VCPKMT, VTI1A, XPNPEP3, ZBTB25, ZDHHC19, ZNF836, ZNG1C, ZNG1E, ZNG1F
